Organism: Mus musculus
Source: Mouse Genome Informatics, Mammalian Phenotype annotations of single-gene genotypes

Genes whose perturbation gives this phenotype (11):
- Ifng (interferon gamma): Ifng<tm1Ts>/Ifng<tm1Ts> PMID:17305866
- Dspp (dentin sialophosphoprotein): Dspp<tm1Kul>/Dspp<tm1Kul> PMID:12721295; Dspp<tm1Kul>/Dspp<tm1Kul> PMID:22934831
- Tnf (tumor necrosis factor): Tnf<tm1Gkl>/Tnf<tm1Gkl> PMID:17305866
- Il4 (interleukin 4): Il4<tm2Nnt>/Il4<tm2Nnt> PMID:17305866
- Dmp1 (dentin matrix protein 1): Dmp1<tm1Mis>/Dmp1<tm1Mis> PMID:18573980
- Pfas (phosphoribosylformylglycinamidine synthase (FGAR amidotransferase)): Pfas<Sofa>/Pfas<+> PMID:26234751; Pfas<Sofa-2J>/Pfas<+> PMID:26234751; Pfas<Sofa-3J>/Pfas<+> PMID:26234751; 2 more
- Sh3bp2 (SH3-domain binding protein 2): Sh3bp2<tm1Bjro>/Sh3bp2<tm1Bjro> PMID:17218256
- Il10 (interleukin 10): Il10<tm1Cgn>/Il10<tm1Cgn> PMID:17305866
- Il12b (interleukin 12b): Il12b<tm1Jm>/Il12b<tm1Jm> PMID:17305866
- Ibsp (integrin binding sialoprotein): Ibsp<tm1Jeau>/Ibsp<tm1Jeau> PMID:23183644
- Nfe2l2 (nuclear factor, erythroid derived 2, like 2): Nfe2l2<tm1Ywk>/Nfe2l2<tm1Ywk> PMID:27070823

Phenotype: alveolar process atrophy
acquired diminution of the size of the alveolar process associated with wasting as from death and reabsorption of cells, diminished cellular proliferation, decreased cellular volume, pressure, ischemia, malnutrition, reduced function or malfunction, or hormonal changes
Identifier: MP:0030466
Synonyms: alveolar bone atrophy; alveolar bone loss; alveolar bone resorption; alveolar ridge atrophy
Parent terms: is a abnormal alveolar process morphology
